Organism: Homo sapiens
Source: miEAA, NPInter precursor

microRNAs (1):
hsa-mir-6766

microRNA set: RP11-981G7.2
